TG(22:2(13Z,16Z)/18:2(9Z,12Z)/20:4(8Z,11Z,14Z,17Z))
Homo sapiens, Harmonizome dataset HMDB Metabolites of Enzymes

Link: http://www.hmdb.ca/metabolites/HMDB54496
Set type: metabolite
Association: protein-metabolite associations by manual literature curation
Measurement: association by literature curation

Genes (34):
APOA1, APOA4, APOA5, APOB, APOC3, APOE, CD36, CEL, CES1, CETP, CPT1A, CPT1B, CPT2, DGAT1, DGAT2, LIPA, LIPC, LIPE, LIPF, LIPG, LPL, MGLL, MOGAT1, MOGAT2, MOGAT3,
MTTP, P4HB, PLB1, PNLIP, PNLIPRP1, PNLIPRP2, PNPLA3, PNPLA4, SLC27A1
